Organism: Homo sapiens
Source: miEAA, NPInter mature

microRNAs (2):
- hsa-miR-217-5p
- hsa-miR-425-5p

microRNA set: CTD-2302E22.2
